tropical
Homo sapiens, Harmonizome dataset GeneRIF Biological Term Annotations

Set type: biological term
Association: gene-biological term associations from literature-supported statements describing functions of genes
Measurement: association by literature curation

Genes (15):
ACE, CFTR, CTRC, CTSB, IFNG, IL10, IL15, IL17A, PRSS2, REG1A, RNASE2, SPINK1, TGFB1, UBD, UBE2K
